Organism: Homo sapiens
Source: miEAA, miRPathDB GO Biological process mature

microRNAs (1):
hsa-miR-200a-3p

microRNA set: determination of heart left/right asymmetry
